# Right 3mm weak meridian 5099 raw

Organism: Homo sapiens
Source: Enrichr library UK Biobank GWAS v1
Set type: genes mapped to variants associated with a trait
Resource: https://www.ukbiobank.ac.uk/tag/gwas/

Genes (172):
ADAMTS16, ADAMTS18, ADAMTS19, ADAMTS20, ADAMTS3, ADAMTS7, ADAMTS9, ADGRG7, AKAP13, ANGPTL7, AREL1, ASAP1, ATP11B, BABAM2, BBS9, BCL7A, BICC1, BMP4, BMP7, CALCRL, CCND2, CDH11, CHRND, CNTROB, COBL,
COL4A3, COL6A2, COL8A1, COL8A2, COMTD1, CPED1, CRYAA, CWC27, DCDC1, DEFB136, DIRC3, DLC1, EDEM2, EDEM3, EIF3E, ELP4, ERG, EXOC3L2, FAM167A, FBN2, FGF9, FLI1, FNDC3B, FRAT2, FRMD4A,
GALNT6, GDF2, GHSR, GLI3, GLIS1, GLIS3, HAAO, HDAC11, HEXIM2, HLA-C, HMCN1, HMGA2, IER3, IFT54, IGF1, IGF2, IGF2BP1, IGF2BP3, IGFBP5, INS-IGF2, INTS11, INTU, JUP, KATNA1, KAZALD1,
KDM4B, KIF6, KLHL22, LATS1, LCORL, LINC02898, LSM3, LTBP1, LTBP3, MAFB, MANBA, MASP2, MFRP, MINAR2, MLPH, MPDZ, MSRA, MXRA7, NCKAP5, NDFIP2, NHSL1, NOG, NOTUM, NUCB2, NXN,
NYAP2, ODF2L, OFCC1, PARD3, PBX1, PCBP3, PCSK5, PDGFRA, PEAR1, PEX2, PI15, PIEZO2, PJA2, PKD1L1, PKHD1, PKIA, PLAG1, POU2AF2, POU6F2, PPP2R3A, PRL, PRSS56, PTBP1, RBP3, RFPL4B,
RNLS, ROR1, RSPO1, RSPO2, RUNX2, RXRA, SCN3A, SEMA6D, SEPTIN9, SERPINA1, SERPINE3, SLC1A7, SLC30A10, SLC37A3, SLC44A4, SLC4A3, SMG6, SMNDC1, SORL1, SOX2, STAG1, STIL, STIMATE-MUSTN1, STON2, STXBP6,
TCF7L1, TCF7L2, TENT5A, THBS4, THSD4, TLL1, TMEM119, TNP1, TTC28, UBE2V2, USP1, USP24, USP3, VWCE, WIF1, WNT10A, WNT4, WNT7B, WWTR1, ZBTB46, ZNF169, ZNRF3
